Organism: Rattus norvegicus
Source: Gene Ontology annotations
Aspect: molecular function
Evidence codes: EXP inferred from experiment; IBA biological aspect of ancestor; IDA direct assay; IEA electronic annotation; ISO sequence orthology

Genes annotated directly (3):
- Sec1 (secretory blood group 1): enables, IEA; IBA
- Fut1 (fucosyltransferase 1): enables, IDA PMID:11179967; IEA; IBA; ISO
- Fut2 (fucosyltransferase 2): enables, IDA PMID:11179967; EXP PMID:11341836; IEA; IBA; 1 more

GO term: galactoside 2-alpha-L-fucosyltransferase activity
Catalysis of the reaction: GDP-L-fucose + beta-D-galactosyl-R = GDP + alpha-L-fucosyl-(1,2)-beta-D-galactosyl-R.
Identifier: GO:0008107
Synonyms: alpha(1,2)-L-fucosyltransferase activity
Parent terms: is a alpha-(1,2)-fucosyltransferase activity
